Set: KARTAGENER SYNDROME
Species: Homo sapiens
Database: Enrichr library ClinVar 2025
Set type: genes associated with a disease
Resource: https://www.ncbi.nlm.nih.gov/clinvar/

Genes (10):
CCDC40, DNAAF11, DNAH5, DNAI1, ODAD1, ODAD2, RSPH1, RSPH4A, SPAG1, ZMYND10
